COL8A1 (Homo sapiens): relations recorded in curated interaction databases

COL8A1 interacts with ACTMAP (IntAct/BioGRID) [PMID 32296183]; ADAMTSL4 (IntAct/BioGRID) [PMID 19060904]; ARMC5 (IntAct/BioGRID) [PMID 32296183]; BAG5 (BioGRID) [PMID 32850835]; BMP2K (BioGRID) [PMID 33961781]; BPIFA1 (IntAct/BioGRID) [PMID 32296183]; C1QL4 (BioGRID) [PMID 33961781]; C22orf39 (IntAct/BioGRID) [PMID 32296183]; CCDC85C (BioGRID) [PMID 33961781]; CCN3 (IntAct/BioGRID) [PMID 32296183]; CENPU (BioGRID) [PMID 33961781]; CEP55 (IntAct/BioGRID) [PMID 32296183]; CFAP68 (IntAct/BioGRID) [PMID 32296183]; CIDEB (IntAct/BioGRID) [PMID 32296183]; COL18A1 (BioGRID) [PMID 33961781]; COL2A1 (BioGRID) [PMID 33961781]; COL4A1 (BioGRID) [PMID 33961781]; COL5A1 (BioGRID) [PMID 33961781]; COL8A2 (BioGRID/HPRD) [PMID 2029894, 9705353]; COLGALT2 (BioGRID) [PMID 33961781]; CREB5 (IntAct/BioGRID) [PMID 25416956, 32296183]; CRTAP (BioGRID) [PMID 33961781]; CWC25 (BioGRID) [PMID 33961781]; CYSRT1 (IntAct/BioGRID) [PMID 32296183]; DCAF13 (BioGRID) [PMID 33961781].
COL8A1 interacts with DDX46 (BioGRID) [PMID 33961781]; DIDO1 (BioGRID) [PMID 33961781]; DISC1 (IntAct/BioGRID) [PMID 29961565]; DPEP2NB (IntAct/BioGRID) [PMID 32296183]; EFEMP2 (IntAct/BioGRID/HPRD) [PMID 16189514]; ELOA (BioGRID) [PMID 33961781]; ESF1 (BioGRID) [PMID 33961781]; FAM86C1P (IntAct/BioGRID) [PMID 32296183]; FBLN2 (IntAct/BioGRID) [PMID 32296183]; FBXO34 (IntAct/BioGRID) [PMID 32296183]; FRS3 (IntAct/BioGRID) [PMID 32296183]; GLRX3 (IntAct/BioGRID) [PMID 32296183]; GSC2 (IntAct/BioGRID) [PMID 32296183]; GTF2F2 (BioGRID) [PMID 33961781]; GTPBP4 (BioGRID) [PMID 33961781]; HABP4 (BioGRID) [PMID 33961781]; HOXA1 (IntAct/BioGRID) [PMID 32296183]; HSPA1A (BioGRID) [PMID 33961781]; HSPA1B (BioGRID) [PMID 33961781]; HSPA7 (BioGRID) [PMID 33961781]; INCA1 (IntAct/BioGRID) [PMID 25416956, 31515488, 32296183]; ITGA1 (HPRD) [PMID 12482545]; ITGA2 (HPRD) [PMID 12482545]; IWS1 (BioGRID) [PMID 33961781]; KLHL12 (IntAct/BioGRID/HPRD) [PMID 16189514].
COL8A1 interacts with KLHL20 (BioGRID) [PMID 32296183]; KPRP (IntAct/BioGRID) [PMID 32296183]; KRT37 (IntAct/BioGRID) [PMID 32296183]; KRT40 (IntAct/BioGRID) [PMID 25416956]; KRT82 (IntAct/BioGRID) [PMID 32296183]; KRTAP1-3 (IntAct/BioGRID) [PMID 32296183]; KRTAP10-3 (BioGRID) [PMID 25416956]; KRTAP10-7 (IntAct/BioGRID) [PMID 25416956]; KRTAP10-8 (IntAct/BioGRID) [PMID 25416956, 32296183]; KRTAP12-3 (IntAct/BioGRID) [PMID 32296183]; KRTAP13-1 (BioGRID) [PMID 32296183]; KRTAP13-3 (IntAct/BioGRID) [PMID 32296183]; KRTAP19-2 (IntAct/BioGRID) [PMID 32296183]; KRTAP19-5 (IntAct/BioGRID) [PMID 32296183]; KRTAP19-7 (IntAct/BioGRID) [PMID 32296183]; KRTAP26-1 (IntAct/BioGRID) [PMID 25416956]; KRTAP3-2 (IntAct/BioGRID) [PMID 32296183]; KRTAP4-12 (IntAct/BioGRID/HPRD) [PMID 16189514]; KRTAP5-6 (IntAct/BioGRID) [PMID 32296183]; KRTAP5-7 (IntAct/BioGRID) [PMID 32296183]; KRTAP5-9 (IntAct/BioGRID) [PMID 32296183]; KRTAP6-2 (IntAct/BioGRID) [PMID 32296183]; KRTAP6-3 (BioGRID) [PMID 32296183]; KRTAP9-2 (IntAct/BioGRID) [PMID 25416956]; KRTAP9-3 (IntAct/BioGRID) [PMID 32296183].
COL8A1 interacts with LIMS1 (IntAct/BioGRID) [PMID 32296183]; LSG1 (BioGRID) [PMID 33961781]; LSM14A (BioGRID) [PMID 33961781]; MAJIN (IntAct/BioGRID) [PMID 32296183]; MAP3K20 (BioGRID) [PMID 33961781]; MCM2 (BioGRID) [PMID 25963833]; MEN1 (BioGRID) [PMID 23508102]; MOB3C (BioGRID) [PMID 37536630]; MYC (BioGRID) [PMID 29467282]; NADSYN1 (IntAct/BioGRID) [PMID 32296183]; NBPF19 (BioGRID) [PMID 32296183]; NFATC2IP (BioGRID) [PMID 33961781]; NME4 (BioGRID) [PMID 33961781]; NOB1 (BioGRID) [PMID 33961781]; NOTCH2NLA (IntAct/BioGRID) [PMID 25416956, 32296183]; NOTCH2NLC (IntAct) [PMID 32296183]; NPM1 (IntAct/BioGRID) [PMID 30021884]; OTX1 (IntAct/BioGRID) [PMID 32296183]; P3H1 (BioGRID) [PMID 33961781]; P4HA1 (BioGRID) [PMID 33961781]; P4HA2 (BioGRID) [PMID 33961781]; PLSCR3 (IntAct/BioGRID) [PMID 32296183]; POF1B (IntAct/BioGRID) [PMID 32296183]; POU4F2 (IntAct/BioGRID) [PMID 32296183]; PPARA (BioGRID) [PMID 32296183].
COL8A1 interacts with PRNP (BioGRID) [PMID 36543142]; PRRC2A (BioGRID) [PMID 33961781]; PXN (BIND) [PMID 15163412]; RARA (BioGRID) [PMID 30021884]; RBMXL1 (BioGRID) [PMID 33961781]; RBPMS (IntAct/BioGRID) [PMID 32296183]; REL (IntAct/BioGRID) [PMID 25416956]; REPS1 (BioGRID) [PMID 33961781]; RGS20 (IntAct/BioGRID) [PMID 31515488, 32296183]; RHBDD2 (IntAct/BioGRID) [PMID 32296183]; RNF123 (BioGRID) [PMID 29676528]; RP9 (BioGRID) [PMID 33961781]; RRP36 (BioGRID) [PMID 33961781]; SF1 (IntAct) [PMID 26420826]; SLC35A2 (IntAct/BioGRID) [PMID 32296183]; SLX9 (BioGRID) [PMID 33961781]; SNIP1 (BioGRID) [PMID 33961781]; SNRNP27 (BioGRID) [PMID 33961781]; SOX2 (BioGRID) [PMID 34732716]; SP4 (IntAct/BioGRID) [PMID 25416956]; SPATA8 (IntAct/BioGRID) [PMID 32296183]; SPMIP6 (IntAct/BioGRID) [PMID 32296183]; SPRY4 (IntAct/BioGRID) [PMID 32296183]; SSC4D (BioGRID) [PMID 32296183]; TJP2 (BioGRID) [PMID 33961781].
COL8A1 interacts with TRIM35 (IntAct/BioGRID) [PMID 32296183]; UBQLN2 (IntAct/BioGRID) [PMID 32296183]; UBQLN4 (IntAct/BioGRID/HPRD) [PMID 16713569]; VAC14 (IntAct/BioGRID) [PMID 25416956, 29892012, 32296183]; VCL (BIND) [PMID 15163412]; WBP11 (BioGRID) [PMID 33961781]; WFDC5 (IntAct/BioGRID) [PMID 32296183]; YPEL3 (BioGRID) [PMID 32296183]; ZC2HC1A (BioGRID) [PMID 33961781]; ZC3H13 (BioGRID) [PMID 33961781]; ZNF774 (IntAct/BioGRID) [PMID 32296183]; ZNHIT1 (IntAct/BioGRID) [PMID 32296183].
COL8A1 is in a complex with COL8A2 (IntAct) [PMID 1916105, 14681455, 17876790].